# decreased protein degradation via N-end rule pathway during vegetative growth

Organism: Schizosaccharomyces pombe
Source: PomBase single-locus phenotype annotations

A cellular process phenotype observed in the vegetative growth phase of the life cycle in which the occurrence of ubiquitin-dependent protein degradation via the N-end rule pathway is decreased.

Genes whose perturbation gives this phenotype (4):
- ate1 (arginine-tRNA--protein transferase): ate1delta (deletion, Western blot assay) PMID:23348717
- rhp6 (ubiquitin-conjugating enzyme E2 2): rhp6delta (deletion, Western blot assay) PMID:23348717
- rpt2 (proteasome regulatory particle base subunit RPT2): rpt2delta (deletion, cell growth assay) PMID:23348717
- ubr11 (ubiquitin-protein ligase E3 Ubr11): ubr11delta (deletion, Western blot assay) PMID:23348717

Identifier: FYPO:0003300
Synonyms: decreased ubiquitin-dependent protein breakdown via the N-end rule pathway during vegetative growth; decreased ubiquitin-dependent protein catabolic process via the N-end rule pathway during vegetative growth; decreased ubiquitin-dependent protein catabolism via the N-end rule pathway during vegetative growth; decreased ubiquitin-dependent protein degradation via the N-end rule pathway during vegetative growth; reduced protein degradation via N-end rule pathway during vegetative growth
Parent terms: is a abnormal protein degradation during vegetative growth; is a decreased protein degradation
